GO term: all-trans-retinol 13,14-reductase activity
Species: Gallus gallus
Database: Gene Ontology annotations
Description: Catalysis of the reaction: all-trans-13,14-dihydroretinol + A = all-trans-retinol + AH(2). Note that this reaction has only been observed to occur in the opposite direction.
Identifier: GO:0051786
Synonyms: (13,14)-all-trans-retinol saturase activity; all-trans-13,14-dihydroretinol:acceptor 13,14-oxidoreductase activity; all-trans-retinol:all-trans-13,14-dihydroretinol saturase activity
Parent terms: is a oxidoreductase activity, acting on the CH-CH group of donors
Aspect: molecular function
Evidence codes: IBA biological aspect of ancestor; IEA electronic annotation

Genes annotated directly (1):
- RETSAT (retinol saturase): enables, IEA; IBA
